Organism: Sus scrofa
Source: Gene Ontology annotations
Aspect: biological process
Evidence codes: IEA electronic annotation

Genes annotated directly (3):
- SUPV3L1 (Suv3 like RNA helicase): involved in, IEA
- GRSF1 (G-rich RNA sequence binding factor 1): involved in, IEA
- PNPT1 (polyribonucleotide nucleotidyltransferase 1): involved in, IEA

GO term: positive regulation of mitochondrial RNA catabolic process
Any process that activates or increases the frequency, rate or extent of the chemical reactions and pathways involving catabolism in the mitochondrion of RNA transcribed from the mitochondrial genome.
Identifier: GO:0000962
Parent terms: is a regulation of mitochondrial RNA catabolic process; is a positive regulation of catabolic process; is a positive regulation of RNA metabolic process
Regulates: positively regulates mitochondrial RNA catabolic process
